ZNF680 (zinc finger protein 680)
Homo sapiens, ChEA3 tissue library, prostate

Content: genes co-expressed with the factor in samples of this tissue

Co-expressed genes (300):
ZNF736, ZNF253, ZNF254, RP11-255H23.2, ZNF260, CLCN3, NCOA2, SVIP, CEP70, ZNF107, RP11-1275J23.3, PRKAA1, RANBP3L, LRBA, STAU2, RRM2B, NDUFS1, ZNF91, SLC10A5, ZNF148, UBR5, ZNF138, ZNF772, AP1AR, MATR3,
PGGT1B, ZNF92, HACD3, USP9Y, SLC30A9, RAPGEF6, ZNF726, ELMOD2, ZFYVE16, ZNF43, NAALADL2, ZNF717, STEAP2, EPM2AIP1, ZNF24, GTPBP10, CDC42SE2, ANKRD28, LUZP2, RAB11A, NAP1L2, DSEL, BROX, OCLN, DDX6,
DDX53, CHIC1, PCDHB5, MIER3, RLIM, OR8B12, APPL1, TMEM65, OXR1, ZFP62, ZNF682, UFL1, PLCB4, RIMS1, JAK2, ZNF730, GRAMD1C, DCUN1D1, IMPA1, OR52E8, MED23, PANK3, ZNF678, RMND5A, ATP11B,
CSMD1, MANEA, LTN1, ATP7A, SETD7, MMP16, FMR1NB, NDUFA5, SP3, APH1B, TRPM7, RETREG1, OR8B4, RFX6, CPNE3, UBE3A, SESN1, CD164, OR8B3, NEK4, TTC21B, OR8B8, MTATP6P31, PPP3CA, STRBP,
OR52E4, BDP1, SNTB2, PPA2, DNAJB14, RPGRIP1L, MARVELD2, OR11J5P, CCDC186, TBL1XR1, RP11-195E2.1, LIN7C, BAG4, NCAM2, XIAP, CDC40, FZD3, ZNF627, ZNF780B, PCMTD1, OR8D1, SESN3, PHF3, TRAPPC11, MAPK9,
ZNF100, HDHD2, OR52Q1P, HSD17B4, TOP2B, OR8D2, ZNF484, ZNF737, NFYAP1, RBL2, UNC13B, WDR72, RP11-345K9.3, ZNF610, ZNF433, PRMT9, AR, TMEM168, ZNF441, MTREX, METTL14, GUSBP9, PREPL, ANKEF1, MOB1B,
SLITRK3, FOLH1, CPEB4, AIDA, SLC30A4, SUCLG2, NBEAP1, DENND1B, SLC35A5, LMBRD2, SNX4, TMEM144, ZNF708, RB1CC1, ZNF738, GOLPH3, GASK1B, ZNF510, SGMS1, PIGN, MCCC1, POLR2K, CFAP69, PMS2, ZNF354C,
RBM12B, TMEM170B, STEAP1, ATP6V1A, VPS13B, IFT74, ATG2B, SYAP1, KRABD2, ZNF782, CFAP97, ARB2A, ZNF28, SPAST, ZNF181, SPATA31C2, SLX4IP, ZNF252P, OR8B10P, CDH12, CASD1, SLC39A6, ZNF229, GTF2H2C, ZBTB43,
CLPX, OR11J2P, MINDY3, ZNF700, ZFP30, MYO6, EPHA6, ZNF658B, SLC9A7, MIA3, TMEM33, PDCD4, PCDHGB1, ZNF322, ZNF41, FOXF2, ZNF451, ZNF681, GULP1, ALDH6A1, FNIP1, OR52E7P, BLTP3B, DPP8, RLN2,
UBE3AP2, RBM12, ZNF491, ZNF606, NSD1, SH3RF1, TP53INP1, STX17, NUFIP2, POLK, SMARCAD1, SMCHD1, ZNF93, FAM218A, TCEA1P2, STS, QRSL1P1, SMC5, CAPN7, FKTN, GCFC2, TRIM36, ANKRD46, EIF4B, AIG1,
RBAK, SRPK2, GUSBP1, NEK1, FAM185A, TBC1D9, SENP7, WASHC5, PEX1, ZNF146, ENPP4, WDR5B, ZNF33B, ZDHHC21, ZFAND1, PLA2G12A, NTS, SNAPC3, NDRG3, ST13, THAP5, ZNF189, ZNF654, PTCD2, ETFDH,
AZIN1, AUH, STX19, PCDHB2, BARD1, ZBTB41, OR8C1P, MTRNR2L3, UBXN2B, RMDN1, NSMCE2, SCAI, TCAIM, RAB18, AP004289.1, JMY, RANBP2, MTX3, OR56A4, PCDHB10, NT5DC1, USP24P1, ACSM3, RIDA, H3C6
